Gene set: prenatal growth retardation
Species: Mus musculus (genes given as human orthologs)
Database: Harmonizome dataset MPO Gene-Phenotype Associations
Description: An abnormal restriction of fetal growth with fetal weight below the tenth percentile for gestational age. (Human Phenotype Ontology, HP_0001511)
Link: http://www.informatics.jax.org/searches/Phat.cgi?id=MP:0010865
Set type: phenotype
Association: gene-phenotype associations from phenotyping studies of knockout mice
Measurement: association by various assays depending on phenotype

Genes (473):
FHOD3, WDR48, COMMD1, BUB1B, AMOT, RNASEH2B, POGLUT1, TPT1, KIFAP3, TBP, SPTAN1, MFN1, ERN1, P4HA1, RIF1, SC5D, ENPP2, IGF1R, MAPK1, PSMD4, COPS3, SRF, TACC3, SLC39A1, XBP1,
MED31, FOXO1, PTPN11, FDFT1, STK11, GADD45GIP1, TET1, DLD, PAK4, HLA-DOA, GJB2, OTX2, POR, MPI, RRN3, SLC7A7, ITGAV, PAXIP1, TGFBR1, HK2, ACVRL1, RYBP, PDPK1, FADD, LRPPRC,
ESX1, EZR, GHR, JMJD6, FOXJ1, MDFI, TDG, EHMT1, RBM12, NEDD4, ETV6, NOTCH2, RAD23B, DOT1L, ENG, CYCS, EEF2, MTOR, HNF4A, MLST8, UGDH, POFUT1, PTPN12, ASIP, NFE2L1,
GATA4, CHTOP, BRD1, SLC20A1, RYR1, ALX3, BRD2, LIAS, CIRSR, TMED2, WNK1, SLC19A1, USP22, PDGFRA, PTPRJ, MEG3, DPH1, CDH2, MAPK7, HAS2, ABI1, MEF2C, NUMB, PELO, ACACA,
DNMT3B, SUFU, SMPD3, TFPI, DHRS3, TSC2, SOX7, LMNB1, MEN1, TEK, DLL4, ELF5, STX1A, PLK2, CTNNB1, SLC39A4, GLI3, ALAS1, HSPD1, ANKRD17, UTF1, JAG1, DAXX, KMT2B, LIG1,
TFRC, APEX1, ZNF148, MCM4, GNL3, TNNT2, RNF7, PROCR, AURKA, ERCC1, PAK2, E2F4, TMOD1, NSDHL, LRP1, KMT5B, COQ7, ACTB, PNPLA6, TRIP12, HSD17B2, RBMS1, GRB10, MGAT1, BCAR1,
HIF1A, IGF2, SLC8A1, FBXL5, RAF1, IRS1, ATP2C1, DHCR7, CRTAP, CFLAR, TGIF1, HADHA, EP300, FRS2, BRCA1, EFNB2, ELAVL1, CUL4B, RDH10, MYL7, ADAR, PRDM1, RAD54L2, SLC25A26, ATG16L1,
IFT57, DLG1, DNM1L, TENM4, GATA6, XIST, MDM2, SLC39A2, ARNT, OVOL2, AXIN1, MED1, VPS26A, TAL1, DLC1, STAT3, PICALM, VANGL2, PARVA, TTBK2, ELOA, TBX20, ARC, KLF2, HNRNPU,
PEG10, ARID3B, GLMN, FZR1, PIK3CA, UHRF1, ATMIN, AFF4, AKAP13, MED23, ABCA1, CPAP, FEN1, MB, ALKBH1, ONECUT1, BMPR2, PTK2, LATS2, CHM, ESRRB, HDAC1, LGR4, TRIM33, DPH3,
PPARG, JUN, DYRK1A, PEX5, GRK2, FLT4, MITF, SNAI1, SETD2, PKNOX1, SUPV3L1, CCDC134, PAK1IP1, YBX1, MSX2, GJC1, CC2D2A, KAT7, SMN1, ERVFRD-1, CUL7, XRCC2, ATAD3A, C1GALT1C1, PTPN23,
FGFR1, BICRAL, GNA13, STEEP1, BMP4, PTPRB, FGFRL1, ATP11A, TCOF1, PPARD, JUP, FGF8, TBXT, PLCG1, VHL, SHH, PSEN1, HAND2, CHD2, BAP1, FLRT3, ITGA5, HTR2B, SMO, PLPP3,
RPL38, ZFP36L1, RTEL1, CENPC, HNRNPD, ZEB1, RBPJ, DERL1, ZDHHC15, BIRC6, KDM8, COPS5, POLG, COPS8, SMAD5, DAD1, EZH2, CSK, VPS54, WASF2, HSD17B12, REV3L, FGF16, VPS53, CCM2,
HNF1B, GAB1, KLF8, BLM, MAML1, PDHA1, TGFB1, GRHL3, XRCC4, SS18, RHEB, ZBTB17, KAT2A, RPSA, SSR3, CDKN1C, GRHL2, TSC1, BRD4, MYOCD, FOLR1, YWHAQ, ETV2, PDS5B, SPINT1,
EIF3M, CDH5, FBXW8, HHEX, PIK3C3, HUS1, KDM6A, MAD2L2, KRAS, SP2, GCLC, ZIC3, PIR, LIG3, CSNK2B, PNN, APLP2, ALPG, REST, SMAD4, RB1, SLC2A1, NKX2-5, RASIP1, DDX11,
SRSF10, VCL, HIRA, NABP2, RBBP6, SETD1B, NACA, IFT88, C1QBP, MAP4K4, PKD1L1, BRWD3, MYH9, OPA1, MTERF3, UBP1, IPMK, G3BP1, EPHB4, PRKCI, PRKAR1A, FOXH1, TMEM100, GLDC, LAMA1,
EIF4G2, GNPNAT1, RTL1, TAF10, GTF2IRD1, PTH1R, RICTOR, H3-3A, BMP8B, TGFBR2, NOA1, POLB, MESP1, PEPD, SIN3B, UBE2L3, NCSTN, HAND1, IGF2BP1, USP8, CELF1, PDCD2, XRCC5, UCHL5, QKI,
PTEN, BRCA2, PSAT1, MIB1, ERG, NR4A3, FANCA, AGO2, TRAIP, BRK1, SAV1, ITGB1, WASL, ELP1, FGF3, XPA, HUWE1, PTGES3, MYCN, MYL2, STIL, MTFMT, BTAF1, ITPK1, TRIM28,
RYR2, PARD3, CENPA, CSF2, F3, TFDP1, RPS7, NCOA6, PMM2, UBR5, FN1, PTPN9, FGFR2, BRAF, FST, BPTF, PTPMT1, DLK1, TFAP2C, RPL29, PDGFA, GTF2I, LAMTOR2, NOTCH1, F2R,
MTHFD1, SOX17, MTTP, NOS3, ILK, CREBBP, PLOD3, TTN, MAPK14, MYC, MTHFD1L, JARID2, PDS5A, RAD51D, FBXW7, IFT25, SMAD2, CDC25A, SECISBP2, NUP133, SMYD1, FANCD2, RAD9B
